# glomerulonephritis

Organism: Mus musculus
Source: Rat Genome Database disease ontology annotations
Evidence codes: IAGP association of genotype and phenotype; IDA direct assay; IEP expression pattern; IMP mutant phenotype; ISO sequence orthology

A nephritis that causes inflammation of the glomeruli located in kidney.

Genes annotated directly (113):
- Ace (angiotensin I converting enzyme): ISO PMID:19164508
- Acp5 (acid phosphatase 5, tartrate resistant): ISO from ClinVar PMID:21217752
- Adm (adrenomedullin): ISO from CTD PMID:15063164; ISO PMID:16735801; ISO PMID:20431304
- Agt (angiotensinogen): ISO from CTD PMID:11459117 | disease progression, ISO PMID:15888567
- Agtr2 (angiotensin II receptor, type 2): ISO PMID:19139720
- Aif1 (allograft inflammatory factor 1): ISO PMID:17035944
- Alb (albumin): ISO from CTD PMID:17161813
- Alox15 (arachidonate 15-lipoxygenase): ISO PMID:7967345
- Alox5ap (arachidonate 5-lipoxygenase activating protein): onset, ISO PMID:14733414
- Anxa5 (annexin A5): ISO PMID:11271515
- Apoe (apolipoprotein E): IMP PMID:21801865
- Axl (AXL receptor tyrosine kinase): ISO PMID:11290560
- Bcl2l11 (BCL2 like 11): IMP PMID:10576740
- Bdkrb1 (bradykinin receptor, beta 1): IMP PMID:20448019
- C1qa (complement component 1, q subcomponent, alpha polypeptide): susceptibility, ISO PMID:8840296
- C3 (complement component 3): ISO PMID:11950907
- C6 (complement component 6): ISO PMID:10807586
- Ccl1 (C-C motif chemokine ligand 1): ISO from CTD PMID:10385480; ISO PMID:11157384
- Ccl2 (C-C motif chemokine ligand 2): ISO from CTD PMID:10385480
- Ccl3 (C-C motif chemokine ligand 3): IEP PMID:18941245; ISO from CTD PMID:10385480
- Ccl4 (C-C motif chemokine ligand 4): ISO from CTD PMID:10385480
- Ccl5 (C-C motif chemokine ligand 5): ISO from CTD PMID:10385480
- Ccl7 (C-C motif chemokine ligand 7): ISO from CTD PMID:10385480; ISO PMID:11157384
- Cd163 (CD163 antigen): ISO PMID:26339412
- Cd59a (CD59a antigen): resistance, ISO PMID:7523753
- Cd59b (CD59b antigen): ISO PMID:7523753
- Cfd (complement factor D): ISO from CTD PMID:14675043
- Cfh (complement component factor h): IMP PMID:17344423
- Cfi (complement component factor i): IAGP from MouseDO; ISO from ClinVar PMID:24036952
- Clcn5 (chloride channel, voltage-sensitive 5): ISO from ClinVar PMID:25741868
- Cndp1 (carnosine dipeptidase 1): ISO PMID:20851293
- Col4a3 (collagen, type IV, alpha 3): ISO PMID:11158397
- Col4a4 (collagen, type IV, alpha 4): ISO from ClinVar PMID:25741868
- Col4a5 (collagen, type IV, alpha 5): ISO from ClinVar PMID:17576681
- Cpb2 (carboxypeptidase B2): IMP PMID:18612543
- Csf1 (colony stimulating factor 1 (macrophage)): ISO PMID:11477167
- Cx3cl1 (C-X3-C motif chemokine ligand 1): ISO PMID:14605272
- Cx3cr1 (C-X3-C motif chemokine receptor 1): ISO PMID:10432400; ISO PMID:14605272
- Cxcl15 (C-X-C motif chemokine ligand 15): ISO from CTD PMID:10910440
- Cxcr3 (C-X-C motif chemokine receptor 3): ISO from CTD PMID:12517959
- Des (desmin): ISO from CTD PMID:20962747
- Elane (elastase, neutrophil expressed): IMP PMID:19752320
- Ep300 (E1A binding protein p300): ISO PMID:17125594
- Esr1 (estrogen receptor 1 (alpha)): ISO from CTD PMID:20962747
- F2 (coagulation factor II): ISO PMID:15164604; ISO PMID:17519558
- Fas (Fas cell surface death receptor): ISO from CTD PMID:21880982 | treatment, IMP PMID:9466307
- Fbn1 (fibrillin 1): ISO PMID:16282705; ISO PMID:16395273
- Fcgr2b (Fc receptor, IgG, low affinity IIb): ISO PMID:19640933
- Fcgr3 (Fc receptor, IgG, low affinity III): IMP PMID:19050295
- Fcgr4 (Fc receptor, IgG, low affinity IV): IMP PMID:19050295
- Fn1 (fibronectin 1): disease progression, ISO PMID:20484935
- Fos (Fos proto-oncogene, AP-1 transcription factor subunit): ISO PMID:11880336 | treatment, ISO PMID:31821871
- Gas6 (growth arrest specific 6): ISO PMID:11290560
- Gdnf (glial cell line derived neurotrophic factor): treatment, ISO PMID:22105543
- Gja5 (gap junction protein, alpha 5): ISO PMID:22945766
- Ifng (interferon gamma): IDA PMID:22495297; ISO from CTD PMID:1825860; ISO PMID:21546865
- Il10 (interleukin 10): ISO from CTD PMID:10910440
- Il18 (interleukin 18): ISO from CTD PMID:18462998
- Il1a (interleukin 1 alpha): IEP PMID:10469263
- Il1b (interleukin 1 beta): ISO from CTD PMID:10910440
- Il1r1 (interleukin 1 receptor, type I): IMP PMID:17500042
- Il1rn (interleukin 1 receptor antagonist): IEP PMID:21304992; ISO PMID:22241891
- Il2 (interleukin 2): ISO from CTD PMID:10910440
- Il2ra (interleukin 2 receptor, alpha chain): ISO from CTD PMID:10910440
- Il6 (interleukin 6): ISO from CTD PMID:9403216
- Inf2 (inverted formin, FH2 and WH2 domain containing): ISO from ClinVar PMID:25741868
- Itga3 (integrin alpha 3): ISO PMID:19662603
- Itgam (integrin alpha M): IMP PMID:19752320
- Itgb1 (integrin beta 1 (fibronectin receptor beta)): ISO PMID:19662603
- Itgb2 (integrin beta 2): IMP PMID:15277234; IMP PMID:19752320
- Itgb3 (integrin beta 3): ISO PMID:11051455; ISO PMID:8083378
- Jund (jun D proto-oncogene, AP-1 transcription factor subunit): ISO from CTD PMID:18443593
- Klkb1 (kallikrein B, plasma 1): ISO PMID:2173275
- Lamb2 (laminin, beta 2): ISO from ClinVar PMID:25741868
- Ltbp1 (latent transforming growth factor beta binding protein 1): ISO PMID:16282705
- Ltc4s (leukotriene C4 synthase): ISO PMID:7827126
- Mapk1 (mitogen-activated protein kinase 1): IMP PMID:20203158
- Mir100 (microRNA 100): ISO from CTD PMID:25758243
- Mir10b (microRNA 10b): ISO from CTD PMID:25758243
- Mmp3 (matrix metallopeptidase 3): ISO PMID:15034162; ISO PMID:23224597
- Mpo (myeloperoxidase): IMP PMID:17267745 | disease progression, ISO PMID:19238910
- Ms4a1 (membrane-spanning 4-domains, subfamily A, member 1): ISO PMID:7538648
- Mthfr (methylenetetrahydrofolate reductase): ISO PMID:22111818
- Ngf (nerve growth factor): ISO PMID:19169037; ISO from CTD PMID:24244623
- Notch2 (notch 2): ISO from ClinVar
- Nppa (natriuretic peptide type A): ISO PMID:12654066
- Parp1 (poly (ADP-ribose) polymerase family, member 1): severity, IMP PMID:19454727
- Pdgfb (platelet derived growth factor subunit B): treatment, ISO PMID:11316849
- Pdgfd (platelet-derived growth factor, D polypeptide): ISO PMID:21866094
- Pla2g7 (phospholipase A2, group VII (platelet-activating factor acetylhydrolase, plasma)): ISO PMID:8730430
- Plce1 (phospholipase C, epsilon 1): ISO from ClinVar PMID:25741868
- Pomc (pro-opiomelanocortin-alpha): ISO from CTD PMID:4368615
- Pparg (peroxisome proliferator activated receptor gamma): ISO from CTD PMID:11318962
- Prf1 (perforin 1 (pore forming protein)): ISO PMID:17622272
- Ptafr (platelet-activating factor receptor): treatment, ISO PMID:1668710
- Ptk2b (PTK2 protein tyrosine kinase 2 beta): ISO PMID:11774117
- Scgb1a1 (secretoglobin, family 1A, member 1): ISO PMID:18558621
- Serpine1 (serine (or cysteine) peptidase inhibitor, clade E, member 1): treatment, ISO PMID:12897205
- Smad1 (SMAD family member 1): ISO PMID:15591053
- Spp1 (secreted phosphoprotein 1): disease progression, ISO PMID:20720406
- Tbxas1 (thromboxane A synthase 1, platelet): ISO PMID:10560941
- Thbd (thrombomodulin): ISO from ClinVar
- Tlr2 (toll-like receptor 2): IMP PMID:16849506
- Tlr4 (toll-like receptor 4): IDA PMID:16849506; IMP PMID:20844472
- Tnf (tumor necrosis factor): ISO from CTD PMID:10910440
- Tnfrsf1a (tumor necrosis factor receptor superfamily, member 1a): disease progression, ISO PMID:20525973 | treatment, ISO PMID:23400706
- Tnfrsf1b (tumor necrosis factor receptor superfamily, member 1b): IMP PMID:15841213; IMP PMID:22449555 | treatment, ISO PMID:23400706
- Tpo (thyroid peroxidase): ISO PMID:8393543
- Trf (transferrin): severity, ISO PMID:22607047
- Vcam1 (vascular cell adhesion molecule 1): ISO PMID:18574676
- Vegfa (vascular endothelial growth factor A): treatment, ISO PMID:15195119
- Wdr19 (WD repeat domain 19): ISO from ClinVar PMID:23683095
- Wt1 (WT1 transcription factor): ISO from CTD PMID:20962747

Further genes annotated to more specific terms (255):
A2m, Abca1, Ace2, Ackr1, Acsm3, Acta2, Actn4, Actr3, Adam10, Add1, Add2, Ager, Agtr1a, Angpt2, Anln, Apoa1, Apoc3, Arhgap24, Aurkb, Avil, B4galt1, Bax, Bbs2, Bbs7, Bcl2,
C1qb, C1qc, C2, C7, Card9, Casp9, Cat, Ccl11, Ccl17, Ccl20, Ccl22, Ccn2, Ccr1, Ccr5, Ccr6, Cd14, Cd274, Cd2ap, Cd40, Cd40lg, Cd44, Cd80, Cdk2, Cdkn1a, Cdkn1b,
Cep120, Cep290, Cfb, Cfhr1, Cfhr2, Chga, Clu, Cmas, Col1a1, Col4a1, Coq2, Coq8b, Coro1c, Cplane1, Crb2, Crp, Csf1r, Ctla4, Cubn, Cxcl12, Cxcr1, Cxcr2, Ddx41, Defa21, Dgke,
Dusp1, Edn1, Egf, Esr2, Eya1, F5, Fabp1, Fat1, Fgfr1, Foxf1, Foxm1, Gaa, Gadd45g, Gnaq, Gp6, Gpr183, H2-Aa, H2-Ab1, H2-Eb1, Hadhb, Havcr1, Hbegf, Hpse, Hr, Hspb1,
Igf1r, Il13, Il17a, Il4, Inpp5e, Itga4, Itga8, Itgb4, Jag1, Jak1, Kif15, Lair1, Laptm5, Lcn2, Lgals1, Lhfpl2, Lipc, Lmx1b, Lpl, Lrp2, Lrpap1, Magi2, Man2b1, Map3k5, Mapk14,
Mapk8, Mbl2, Med28, Mertk, Mif, Mir125a, Mir146, Mir193a, Mir20a, Mme, Mmp12, Mmp14, Mmp1a, Mmp1b, Mmp2, Mmp9, Mpv17, Ms4a6c, mt-Tl1, mt-Ty, Mtor, Mtr, Muc20, Myh10, Myh9,
Myo1e, Myo9a, Myoc, Nos2, Nphp1, Nphp4, Nphs1, Nphs2, Nppb, Nqo1, Nr3c1, Nr4a1, Nup107, Nup205, Nup93, Otub1, Pax2, Pcna, Pdcd1, Pde5a, Pdss2, Pf4, Pfn1, Pias1, Pkd1,
Plau, Plekha7, Pmm2, Podxl, Pon1, Ppara, Ppp3ca, Ppp3cb, Prc1, Ptger2, Ptger3, Ptgs1, Ptpru, Rap1gap, Rapgef1, Reg1, Ren1, Ren2, Rgs2, Rhoa, Rnls, Rpgrip1l, Scarb2, Sdccag8, Sele,
Sell, Selp, Serpinb7, Serping1, Sgpl1, Shc1, Shh, Slc26a3, Slc2a1, Slc34a1, Slc43a3, Slit2, Smarcal1, Snrpe, Sox18, Sparc, Spry2, Srgap1, St6galnac2, Stat1, Stat3, Stat4, Stat6, Syk, Synpo,
Tctn2, Tgfb1, Tgfbr2, Timp1, Tlr1, Tlr11, Tlr5, Tlr6, Tlr7, Tlr8, Tlr9, Tmem63c, Tnfaip2, Tnfrsf11b, Tnfsf13, Tnfsf13b, Tnfsf14, Trim8, Trpc6, Tslp, Umod, Vav3, Vldlr, Vsig4, Vwf,
Was, Xcl1, Xpo5, Zmpste24, Zxdc

Identifier: DOID:2921
Synonyms: Bright disease
Parent terms: is a nephritis; is a Glomerular Diseases
Child terms with annotated genes: glomerulosclerosis (133); lupus nephritis (53); lipoid nephrosis (6); membranous glomerulonephritis (31); acute proliferative glomerulonephritis (18); IgA glomerulonephritis (86); rapidly progressive glomerulonephritis (18); anti-basement membrane glomerulonephritis (52); mesangial proliferative glomerulonephritis (51); immune-complex glomerulonephritis (1); C1q Deficiency (3)
